positive regulation of hydrogen peroxide-mediated programmed cell death
Mus musculus, Gene Ontology annotations

Any process that activates or increases the frequency, rate or extent of hydrogen peroxide-mediated programmed cell death.

Identifier: GO:1901300
Synonyms: up regulation of hydrogen peroxide-mediated programmed cell death; up-regulation of hydrogen peroxide-mediated programmed cell death; upregulation of hydrogen peroxide-mediated programmed cell death
Parent terms: is a positive regulation of programmed cell death; is a regulation of hydrogen peroxide-mediated programmed cell death
Regulates: positively regulates hydrogen peroxide-mediated programmed cell death
Aspect: biological process
Evidence codes: IEA electronic annotation; IMP mutant phenotype; ISO sequence orthology

Genes annotated directly (6):
- Ep300 (E1A binding protein p300): involved in, ISO
- Endog (endonuclease G): involved in, ISO; IEA
- Foxo3 (forkhead box O3): involved in, ISO; IEA
- Pawr (pro-apoptotic WT1 regulator): involved in, IMP (occurs in fibroblast of cardiac tissue) PMID:25472717
- Foxa1 (forkhead box A1): involved in, ISO
- Foxp1 (forkhead box P1): involved in, ISO
